Organism: Schizosaccharomyces pombe
Source: PomBase single-locus phenotype annotations

Genes whose perturbation gives this phenotype (8):
- mei4 (DNA-binding forkhead transcription factor, meiotic Mei4): mei4delta (deletion, transcript expression level) PMID:11739743
- meu17 (glucan-alpha-1,4-glucosidase): meu17delta (deletion, quantitative PCR) PMID:27172183
- not3 (CCR4-Not complex subunit Not3/5): not3delta (deletion, quantitative PCR) PMID:27172183
- pab2 (poly(A)-binding protein Pab2): pab2delta (deletion, transcript expression level) PMID:21981922
- ppk29 (Ark1/Prk1 family protein kinase Ppk29): ppk29delta (deletion, quantitative PCR) PMID:27172183
- rpl3001 (60S ribosomal protein eL30): rpl3001::kanMX6 (disruption, Null, transcript expression level) PMID:24081329; rpl3001delta (deletion, transcript expression level) PMID:21981922; rpl3001+ (wild_type, Overexpression, transcript expression level) PMID:21981922
- rpl3002 (60S ribosomal protein eL30): rpl30-2deltai (partial_nucleotide_deletion, Not assayed or wild type, transcript expression level) PMID:21981922
- snp27 (U4/U5/U6 small nuclear ribonucleoprotein complex subunit): snp27delta (deletion, transcript expression level) PMID:27172183

Phenotype: decreased pre-mRNA level
A cell phenotype observed in the vegetative growth phase of the life cycle in which the amount of any unspliced or incompletely spliced mRNA precursor measured in a cell is lower than normal.
Identifier: FYPO:0002937
Synonyms: decreased pre-mRNA level during vegetative growth; decreased pre-mRNA transcript level; reduced pre-mRNA level
Parent terms: is a decreased RNA level during vegetative growth
